Organism: Mus musculus
Source: Alliance of Genome Resources disease annotations
Evidence codes: IEA electronic annotation

Associated genes (1):
- Sqstm1 (sequestosome 1): implicated via orthology, IEA based on SQSTM1 (Hsa)

Disease: frontotemporal dementia and/or amyotrophic lateral sclerosis 3
An amyotrophic lateral sclerosis that has material basis in mutation in the SQSTM1 gene on chromosome 5q35.
Identifier: DOID:0110068
Synonyms: FTDALS3
Parent terms: is a genetic disease; is a Frontotemporal Dementia and/or Amyotrophic Lateral Sclerosis
